Organism: Aspergillus nidulans FGSC A4
Source: Gene Ontology annotations
Aspect: biological process
Evidence codes: IBA biological aspect of ancestor; IEA electronic annotation

Genes annotated directly (1):
- ANIA_07709 (tRNA A64-2'-O-ribosylphosphate transferase): involved in, IBA; IEA

Further genes annotated to more specific terms (3):
- ANIA_05738 (methionyl-tRNA formyltransferase)
- ANIA_08867 (serine--tRNA ligase SES1)
- ANIA_10353 (putative serine--tRNA ligase DIA4)

GO term: charged-tRNA amino acid modification
The covalent alteration of an amino acid charged on a tRNA before it is incorporated into a protein, as in N-formylmethionine, selenocysteine or pyrrolysine.
Identifier: GO:0019988
Synonyms: charged tRNA amino acid modification; charged tRNA modification; pre-translational amino acid modification; pre-translational protein modification; pretranslation protein modification; pretranslational amino acid modification
Parent terms: is a tRNA modification
Child terms with annotated genes: conversion of seryl-tRNAsec to selenocys-tRNAsec (2); conversion of methionyl-tRNA to N-formyl-methionyl-tRNA (1)
